Organism: Mus musculus
Source: Enrichr library Tabula Muris
Set type: marker genes of a cell type
Resource: https://tabula-muris.ds.czbiohub.org/

Genes (78):
- Acap1 (ArfGAP with coiled-coil, ankyrin repeat and PH domains 1)
- Arhgdib (Rho, GDP dissociation inhibitor beta)
- B3gnt5 (UDP-GlcNAc:betaGal beta-1,3-N-acetylglucosaminyltransferase 5)
- B3gnt7 (UDP-GlcNAc:betaGal beta-1,3-N-acetylglucosaminyltransferase 7)
- Bank1 (B cell scaffold protein with ankyrin repeats 1)
- Bcl11a (BCL11 transcription factor A)
- Blk (Blk proto-oncogene, Src family tyrosine kinase)
- Blnk (B cell linker)
- Btla (B and T lymphocyte associated)
- Ccr6 (C-C motif chemokine receptor 6)
- Ccr7 (C-C motif chemokine receptor 7)
- Cd19 (CD19 antigen)
- Cd2 (CD2 antigen)
- Cd22 (CD22 antigen)
- Cd37 (CD37 antigen)
- Cd52 (CD52 antigen)
- Cd53 (CD53 antigen)
- Cd69 (CD69 antigen)
- Cd72 (CD72 antigen)
- Cd74 (CD74 antigen (invariant polypeptide of major histocompatibility complex, class II antigen-associated))
- Cd79a (CD79A antigen (immunoglobulin-associated alpha))
- Cd79b (CD79B antigen)
- Cd83 (CD83 antigen)
- Chchd10 (coiled-coil-helix-coiled-coil-helix domain containing 10)
- Chst3 (carbohydrate sulfotransferase 3)
- Ciita (class II transactivator)
- Cnr2 (cannabinoid receptor 2)
- Coro1a (coronin, actin binding protein 1A)
- Cpm (carboxypeptidase M)
- Cxcr4 (C-X-C motif chemokine receptor 4)
- Cxcr5 (C-X-C motif chemokine receptor 5)
- Cytip (cytohesin 1 interacting protein)
- Cr2 (complement receptor 2)
- Dok3 (docking protein 3)
- Dusp2 (dual specificity phosphatase 2)
- Ets1 (Ets proto-oncogene 1, transcription factor)
- Fam107b (family with sequence similarity 107, member B)
- Fcrl1 (Fc receptor-like 1)
- Fcrla (Fc receptor-like A)
- Gimap6 (GTPase, IMAP family member 6)
- Gpr171 (G protein-coupled receptor 171)
- Gpr18 (G protein-coupled receptor 18)
- Gpr183 (G protein-coupled receptor 183)
- Hvcn1 (hydrogen voltage-gated channel 1)
- Ikzf3 (IKAROS family zinc finger 3)
- Il2rg (interleukin 2 receptor, gamma chain)
- Irf8 (interferon regulatory factor 8)
- Limd2 (LIM domain containing 2)
- Ltb (lymphotoxin B)
- Ly6d (lymphocyte antigen 6 family member D)
- Mef2c (myocyte enhancer factor 2C)
- Ms4a1 (membrane-spanning 4-domains, subfamily A, member 1)
- Napsa (napsin A aspartic peptidase)
- P2ry10 (purinergic receptor P2Y, G-protein coupled 10)
- Pax5 (paired box 5)
- Pgap1 (post-GPI attachment to proteins 1)
- Plaur (plasminogen activator, urokinase receptor)
- Pou2af1 (POU domain, class 2, associating factor 1)
- Pou2f2 (POU domain, class 2, transcription factor 2)
- Ppp1r16b (protein phosphatase 1, regulatory subunit 16B)
- Prkcb (protein kinase C, beta)
- Ptpn6 (protein tyrosine phosphatase, non-receptor type 6)
- Ptprcap (protein tyrosine phosphatase receptor type C polypeptide-associated protein)
- Rac2 (Rac family small GTPase 2)
- Ralgps2 (Ral GEF with PH domain and SH3 binding motif 2)
- Rasgef1b (RasGEF domain family, member 1B)
- Rel (Rel proto-oncogene, NFKB subunit)
- Satb1 (special AT-rich sequence binding protein 1)
- Sell (selectin, lymphocyte)
- Serp1 (stress-associated endoplasmic reticulum protein 1)
- Snn (stannin)
- Spib (Spi-B transcription factor (Spi-1/PU.1 related))
- Srpk3 (serine/arginine-rich protein specific kinase 3)
- Stap1 (signal transducing adaptor family member 1)
- Stk17b (serine/threonine kinase 17b (apoptosis-inducing))
- Tnfrsf13c (tumor necrosis factor receptor superfamily, member 13c)
- Treml2 (triggering receptor expressed on myeloid cells-like 2)
- Vpreb3 (V-set pre-B cell surrogate light chain 3)

Set: B Cell Fat CL:0000236
